Organism: Homo sapiens
Source: Harmonizome dataset TargetScan Predicted Conserved microRNA Targets
Set type: microRNA
Association: target gene-microRNA associations predicted using conserved miRNA seed sequences
Measurement: association by computational motif search

Genes (50):
ODAD3 GCN1 CPLX1 FZD5 CAPS FUS GRIN2B NSG2 CREBZF VPS26C ANK2 TBC1D22B RPP14 GDNF ERCC6L2 SELENOT N4BP2L2 MTOR RELL1 CNBP SLC16A2 GTPBP2 CLCN5 FOXO4 EFNB3
PTGIR MYCBP CD44 POU3F1 GRIK3 ZFYVE1 LHFPL3 MCMBP SMYD4 ARHGEF37 ZBTB18 POU6F1 COXFA4L2 POU2AF1 SOX13 C14orf119 NFAT5 MED29 ADGRL1 IP6K1 CBX7 FZD4 TRIM13 KIF3B SOX12

Gene list: hsa-miR-1292
microRNA 1292. microRNAs (miRNAs) are short (20-24 nt) non-coding RNAs that are involved in post-transcriptional regulation of gene expression in multicellular organisms by affecting both the stability and translation of mRNAs. miRNAs are transcribed by RNA polymerase II as part of capped and polyadenylated primary transcripts (pri-miRNAs) that can be either protein-coding or non-coding. The primary transcript is cleaved by the Drosha ribonuclease III enzyme to produce an approximately 70-nt stem-loop precursor miRNA (pre-miRNA), which is further cleaved by the cytoplasmic Dicer ribonuclease to generate the mature miRNA and antisense miRNA star (miRNA*) products. The mature miRNA is incorporated into a RNA-induced silencing complex (RISC), which recognizes target mRNAs through imperfect base pairing with the miRNA and most commonly results in translational inhibition or destabilization of the target mRNA. The RefSeq represents the predicted microRNA stem-loop. [provided by RefSeq, Sep 2009] (NCBI Entrez Gene Database, 100302138)
Link: http://www.targetscan.org/cgi-bin/targetscan/vert_70/targetscan.cgi?mirg=hsa-miR-1292
